DEAD/H-box RNA helicase binding
Caenorhabditis elegans, Gene Ontology annotations

Binding to a DEAD/H-box RNA helicase.

Identifier: GO:0017151
Parent terms: is a enzyme binding
Aspect: molecular function
Evidence codes: IPI physical interaction

Genes annotated directly (13):
- csn-5 (COP9 signalosome complex subunit 5): enables, IPI with glh-1 PMID:12435362; IPI with glh-3 PMID:12435362
- daf-16 (Forkhead box protein O): enables, IPI with hel-1 PMID:26195740
- glh-1 (ATP-dependent RNA helicase glh-1): enables, IPI with glh-3 PMID:12435362
- glh-3 (ATP-dependent RNA helicase glh-3): enables, IPI with glh-1 PMID:12435362
- kgb-1 (GLH-binding kinase 1): enables, IPI with glh-1 PMID:12435362; IPI with glh-2 PMID:12435362; IPI with glh-3 PMID:12435362; IPI with glh-4 PMID:12435362
- let-92 (Serine/threonine-protein phosphatase 2A catalytic subunit): enables, IPI with smg-2 PMID:12554664
- mep-1 (MOG interacting and ectopic P-granules protein 1): enables, IPI with mog-4 PMID:12088146; IPI with mog-1 PMID:12088146; IPI with mog-5 PMID:12088146
- nhl-2 (B box-type domain-containing protein): enables, IPI with cgh-1 PMID:19269369
- paa-1 (putative serine/threonine-protein phosphatase PP2A regulatory subunit): enables, IPI with smg-2 PMID:12554664
- pan-1 (P-granule-associated novel protein 1): enables, IPI with glh-1 PMID:22342905
- rad-51 (DNA repair protein RAD51 homolog): enables, IPI with helq-1 PMID:20122407
- smg-5 (PIN domain-containing protein): enables, IPI with smg-2 PMID:12554664
- zyx-1 (Zyxin): enables, IPI with glh-1 PMID:12435362; IPI with glh-3 PMID:12435362
